Organism: Xenopus tropicalis
Source: Alliance of Genome Resources disease annotations
Evidence codes: IEA electronic annotation

Associated genes (7):
- eya1 (EYA transcriptional coactivator and phosphatase 1): implicated via orthology, IEA based on EYA1 (Hsa), Eya1 (Mmu), eya (Dme)
- eya2 (EYA transcriptional coactivator and phosphatase 2): implicated via orthology, IEA based on eya (Dme)
- eya3 (EYA transcriptional coactivator and phosphatase 3): implicated via orthology, IEA based on eya (Dme)
- eya4 (EYA transcriptional coactivator and phosphatase 4): implicated via orthology, IEA based on eya (Dme)
- pax1 (paired box 1): implicated via orthology, IEA based on PAX1 (Hsa)
- six1 (SIX homeobox 1): implicated via orthology, IEA based on SIX1 (Hsa), Six1 (Mmu)
- six4 (SIX homeobox 4): implicated via orthology, IEA based on unc-39 (Cel)

Disease: branchiootorenal syndrome
A syndrome characterized by branchial arch anomalies (branchial fistulas, clefts, or cysts), hearing impairment, structural defects of the outer, middle, and inner ear, and renal abnormalities.
Identifier: DOID:14702
Synonyms: BOR syndrome; branchio-otorenal dysplasia; branchiootorenal dysplasia; BRANCHIOOTORENAL SPECTRUM DISORDERS; Branchio-Oto-Renal Syndrome; Branchio-Otorenal Syndrome
Parent terms: is a autosomal dominant disease; is a chromosomal disease; is a syndrome; is a Premature Aging; is a Multiple Abnormalities
Child terms with annotated genes: branchiootic syndrome (2); branchiootorenal syndrome 1 (1)
